Organism: Homo sapiens
Source: Harmonizome dataset GeneRIF Biological Term Annotations
Set type: biological term
Association: gene-biological term associations from literature-supported statements describing functions of genes
Measurement: association by literature curation

Genes (9):
HTR2A COMT KCNK2 GCHFR TPH1 HTR1A SLC6A4 ACHE BCHE

Set: fluoxetine
A aromatic ether consisting of 4-trifluoromethylphenol substituted on oxygen by a 3-(methylamino)-1-phenylpropyl group. (Chemical Entities of Biological Interest Ontology, CHEBI_5118)
